Organism: Bos taurus
Source: Gene Ontology annotations
Aspect: biological process
Evidence codes: IBA biological aspect of ancestor; IEA electronic annotation

Genes annotated directly (5):
- ANGPTL4 (angiopoietin like 4): involved in, IBA; IEA
- ANGPTL8 (angiopoietin like 8): involved in, IEA; IBA
- APOC3 (apolipoprotein C3): involved in, IBA
- APOC4 (apolipoprotein C4): involved in, IBA; IEA
- PLA2G12B (phospholipase A2 group XIIB): involved in, IBA

Genes annotated directly: involved in, IEA (13):
BLOC1S6, APOA1, NR1H3, MED13, LIPC, HNF4A, APOA5, ANGPTL3, MTLN, APOE, PNPLA8, SCARB1, NR1H4

Further genes annotated to more specific terms (8):
- FITM2 (fat storage inducing transmembrane protein 2)
- C1QTNF3 (C1q and TNF related 3)
- FUNDC2 (FUN14 domain containing 2)
- LDAH (lipid droplet associated hydrolase)
- PNPLA2 (patatin like phospholipase domain containing 2)
- XBP1 (X-box binding protein 1)
- SIRT1 (sirtuin 1)
- DGAT2 (diacylglycerol O-acyltransferase 2)

GO term: triglyceride homeostasis
Any process involved in the maintenance of an internal steady state of triglyceride within an organism or cell.
Identifier: GO:0070328
Synonyms: triacylglycerol homeostasis
Parent terms: is a acylglycerol homeostasis
Child terms with annotated genes: intracellular triglyceride homeostasis (9)
